Nr5a2 (nuclear receptor subfamily 5, group A, member 2) (part 2 of 2)
Mus musculus, TFLink, small- and large-scale evidence

Targets, continued:
Meis2 Melk Meltf Memo1 Mep1b Mepce Mertk Mesd Mest Met Metap2 Metrn Metrnl Mettl1 Mettl13 Mettl15 Mettl17 Mettl2 Mettl21e Mettl23 Mettl24 Mettl27 Mettl3 Mettl8 Mex3c
Mfap2 Mfap3l Mfap5 Mfn1 Mfn2 Mfng Mfsd1 Mfsd11 Mfsd2a Mfsd2b Mgat4a Mgat4c Mgat4d Mgat5 Mgll Mgst3 Mia Mia2 Mib1 Mical2 Micall1 Micall2 Micos10 Micos13 Micu1
Mid1ip1 Mideas Midn Mief2 Mien1 Mier1 Mif4gd Miga1 Mims1 Mindy1 Mink1 Mipol1 Misp3 Mitf Mixl1 Mknk1 Mknk2 Mkrn1 Mks1 Mkx Mlana Mlec Mlf1 Mlh1 Mlh3
Mlip Mllt10 Mllt11 Mllt3 Mllt6 Mlph Mlycd Mmadhc Mme Mmel1 Mmp13 Mmp14 Mmp16 Mmp17 Mmp20 Mmp9 Mms22l Mn1 Mnat1 Mnx1 Mob1a Mob4 Mobp Mocos Mocs2
Mogat1 Morc3 Morn1 Morn2 Morn5 Mov10 Mov10l1 Moxd1 Mpc1 Mpdz Mpeg1 Mphosph10 Mphosph6 Mphosph9 Mpi Mpl Mplkip Mplkipl1 Mpnd Mpp1 Mpp2 Mpped2 Mprip Mpst Mpv17l
Mpv17l2 Mpz Mpzl1 Mpzl2 Mras Mrgpre Mri1 Mrm1 Mro Mroh1 Mroh2b Mroh3 Mroh4 Mroh6 Mroh7 Mrpl1 Mrpl11 Mrpl12 Mrpl14 Mrpl15 Mrpl18 Mrpl2 Mrpl21 Mrpl22 Mrpl28
Mrpl33 Mrpl34 Mrpl35 Mrpl37 Mrpl39 Mrpl4 Mrpl44 Mrpl47 Mrpl51 Mrpl53 Mrpl54 Mrpl55 Mrpl58 Mrps10 Mrps12 Mrps17 Mrps18b Mrps2 Mrps21 Mrps22 Mrps23 Mrps27 Mrps33 Mrps35 Mrps5
Mrps6 Mrrf Mrs2 Mrtfb Ms4a10 Ms4a20 Ms4a4d Msantd1 Msantd3 Msantd5f6 Msc Msgn1 Msh2 Msh3 Msh4 Msh6 Msi1 Msi2 Msl3 Msl3l2 Msmo1 Msr1 Msra Msrb1 Msrb2
Mst1 Mstn Msto1 Mt-Cyb Mt1 Mt2 Mt4 Mta2 Mtarc2 Mtch1 Mtch2 Mtcl1 Mtcl2 Mterf2 Mtf2 Mtfp1 Mtfr1l Mtfr2 Mtg1 Mtg2 Mthfd1l Mthfd2 Mthfd2l Mthfsd Mtif2
Mtif3 Mtm1 Mtmr14 Mtmr2 Mtmr3 Mtmr7 Mtmr9 Mtnap1 Mtnd1 Mtpn Mtrf1l Mtss1 Mtss2 Mttp Mtus1 Mtus2 Mtx1 Muc13 Muc3a Muc4 Mus81 Mvb12a Mvb12b Mvd Mxd1
Mxi1 Mxra7 Mxra8 Myadml2 Mybbp1a Mybl2 Mybpc2 Myc Mycbp Myg1 Myh13 Myh14 Myh7 Myh7b Myl1 Myl3 Mylk Mylk3 Mylpf Mymx Mynn Myo10 Myo15b Myo16 Myo18a
Myo19 Myo1b Myo1c Myo1g Myo1h Myo3a Myo3b Myo5a Myo6 Myo7a Myo9b Myod1 Myom2 Myom3 Myorg Mypop Myrf Myrip Mysm1 Myt1l Myzap Mzf1 N4bp1 N4bp2 N4bp2l1
N4bp2l2 Naa15 Naa35 Naa50 Naaa Nabp1 Nabp2 Naca Nacad Nacc2 Nadk Nadk2 Nadsyn1 Nags Naif1 Nalcn Nalf1 Nanog Nanos3 Nap1l1 Nap1l3 Nap1l4 Napb Napepld Narf
Nasp Nat8f1 Nat8f2 Nat8f4 Nat9 Nav1 Nav2 Naxd Nbas Nbeal1 Nbeal2 Nbr1 Ncan Ncapd2 Ncapg Ncaph Ncbp2 Ncbp2as2 Nceh1 Ncf1 Ncf2 Nck1 Nck2 Nckap1 Nckap5l
Ncoa2 Ncoa4 Ncoa5 Ncor2 Ncs1 Ncstn Ndel1 Ndn Ndnf Ndrg2 Ndrg4 Ndufa10 Ndufa12 Ndufa13 Ndufa3 Ndufa6 Ndufa7 Ndufa9 Ndufab1 Ndufaf1 Ndufaf2 Ndufaf3 Ndufaf4 Ndufaf5 Ndufaf6
Ndufb4 Ndufb5 Ndufb6 Ndufb9 Ndufc1 Ndufc2 Ndufs1 Ndufs2 Ndufs3 Ndufs5 Ndufs7 Ndufs8 Ndufv1 Nebl Necab1 Necab2 Necab3 Necap1 Nectin1 Nectin2 Nectin3 Nedd1 Nedd4 Nedd4l Nedd8
Nek11 Nek7 Nelfb Nell1 Nemp2 Neto2 Neu2 Neurl1a Neurl1b Neurl2 Neurl3 Neurl4 Neurod6 Neurog1 Nexn Nf1 Nf2 Nfam1 Nfat5 Nfe2l1 Nfe2l2 Nfia Nfib Nfic Nfix
Nfkbid Nfkbiz Nfrkb Nfu1 Nfx1 Nfxl1 Nfya Nfyb Nfyc Ngdn Ngef Ngly1 Nherf1 Nherf2 Nhsl1 Niban1 Nid2 Nif3l1 Nifk Nin Ninj1 Ninj2 Ninl Nipa1 Nisch
Nkain1 Nkain2 Nkain3 Nkiras1 Nktr Nkx1-1 Nkx2-1 Nkx2-2 Nkx6-3 Nlgn1 Nlgn2 Nlrc3 Nlrp10 Nlrp1a Nlrp2 Nlrp4f Nlrp6 Nlrp9a Nlrp9c Nlrx1 Nmb Nmbr Nme2 Nme6 Nme7
Nme8 Nmnat1 Nmnat2 Nmnat3 Nmt1 Nmt2 Nnmt Nnt Noazfp Nob1 Nobox Noc4l Noct Nod2 Nodal Nol10 Nol12 Nol4l Nol6 Nomo1 Nono Nop10 Nop14 Nop2 Nop56
Nop58 Nop9 Nopchap1 Nos1 Nos1ap Nos2 Nosip Notch1 Notch4 Noto Nox4 Noxo1 Npas2 Npc1 Npc1l1 Npdc1 Npepps Npffr2 Npl Nploc4 Npnt Nppb Nppc Npr1 Npr2
Nprl3 Npsr1 Nptx1 Npy1r Npy2r Npy4r Nqo2 Nr0b1 Nr0b2 Nr1d1 Nr1h3 Nr1h4 Nr2c2 Nr2f2 Nr2f6 Nr4a1 Nr4a2 Nr5a2 Nradd Nrbf2 Nrbp1 Nrcam Nrf1 Nrg3 Nrg4
Nrip1 Nrp1 Nrsn1 Nrsn2 Nrxn2 Nrxn3 Nsa2 Nsd1 Nsfl1c Nsmaf Nsmce2 Nsmce4a Nsun2 Nsun3 Nt5c1a Nt5c1b Nt5c2 Nt5c3 Nt5c3b Nt5dc1 Nt5m Ntan1 Ntm Ntmt1 Ntn1
Ntn3 Ntrk3 Ntsr1 Nuak1 Nuak2 Nubp2 Nubpl Nucleolin Nudc Nudcd2 Nudcd3 Nudt13 Nudt16l2 Nudt17 Nudt19 Nudt21 Nudt22 Nudt3 Nudt5 Nudt7 Nudt9 Nuf2 Nufip1 Nufip2 Nuggc
Numbl Nup133 Nup153 Nup160 Nup205 Nup210 Nup210l Nup214 Nup35 Nup42 Nup54 Nup58 Nupr1 Nupr2 Nus1 Nusap1 Nvl Nwd1 Nwd2 Nxf1 Nxn Nxph1 Nxph2 Nxt2 Nyap1
Nyap2 Nynrin Oas1a Oas1b Oas1e Oas1g Oasl1 Oasl2 Oat Oaz1 Obi1 Obsl1 Ociad2 Ocm Odad2 Odad4 Odc1 Ogdh Ogfod2 Ogfod3 Ogt Oip5 Ola1 Olfm1 Olfm3
Olfm4 Olig3 Onecut3 Opa3 Oplah Opn1sw Oprd1 Oprk1 Optc Or10ac1 Or10ad1c Or10ak11 Or10ak16 Or11a4 Or12d2 Or12j5 Or13e8 Or13f5 Or1j18 Or1q1 Or2b11 Or2f1b Or2h15 Or2k2 Or2p2
Or2t26 Or2t43 Or2t6 Or2w6 Or4a77 Or4c101 Or4c3d Or4c58 Or4x18 Or55b3 Or5m10b Or5t9 Or6c69c Or6c76b Or7e170 Or7h8 Or8b57 Or8b9 Or8h7 Or8h9 Or8k38 Orc4 Orc5 Ormdl3 Osbpl10
Osbpl1a Osbpl2 Osbpl3 Osbpl5 Osbpl7 Oser1 Osgepl1 Osgin2 Osm Osmr Osr2 Ostn Otop2 Otop3 Otos Otub1 Otub2 Otud3 Otud4 Otud5 Otud7a Otud7b Otulin Otx1 Oxa1l
Oxct1 Oxld1 Oxnad1 Oxr1 Oxsm Oxsr1 Oxt P2rx3 P2rx4 P2rx6 P2ry1 P2ry14 P2ry2 P3h4 P4ha1 P4htm Pa2g4 Pabir1 Pabir2 Pabpc1l Pabpc2 Pabpc4 Pabpc6 Pacrgl Pacsin2
Pacsin3 Padi2 Padi3 Padi4 Padi6 Pafah1b1 Pafah2 Pag1 Pagr1a Pah Paics Paip1 Paip2 Pak1 Pak1ip1 Pak4 Pald1 Palm3 Pam Pam16 Pan3 Papola Papolg Pappa Papss1
Paqr7 Pard3 Pard3b Parg Park7 Parl Parn Parp10 Parp11 Parp12 Parp16 Parp4 Patj Patl1 Patz1 Pax1 Pax2 Pax3 Pax5 Pax6 Pax7 Paxip1 Pbk Pbld1 Pbld2
Pbx1 Pbx2 Pbx3 Pbx4 Pcbd1 Pcbp1 Pcbp3 Pcbp4 Pcca Pcdh1 Pcdh11x Pcdh12 Pcdh15 Pcdh18 Pcdh20 Pcdh7 Pcdh9 Pcdha4 Pcdha7 Pcdhga1 Pcdhga8 Pcdhgc4 Pcf11 Pcgf1 Pcgf3
Pcgf5 Pcid2 Pcif1 Pck2 Pcmt1 Pcmtd1 Pcnp Pcnx2 Pcolce Pcolce2 Pcsk4 Pcsk5 Pcsk6 Pcx Pcyt1a Pcyt2 Pdcd1 Pdcd11 Pdcd4 Pdcd6 Pdcd6ip Pdcd7 Pdcl2 Pdcl3 Pde10a
Pde11a Pde12 Pde1b Pde3b Pde4a Pde4b Pde4d Pde4dip Pde5a Pde7b Pde8a Pde8b Pde9a Pdf Pdgfa Pdgfb Pdgfc Pdgfd Pdgfra Pdhx Pdia3 Pdia6 Pdik1l Pdk1 Pdk2
Pdk3 Pdk4 Pdlim1 Pdlim4 Pdlim7 Pdp2 Pdpk1 Pdpn Pdrg1 Pds5a Pds5b Pdss1 Pdzd2 Pdzd4 Pdzd7 Pdzk1 Pdzrn3 Pdzrn4 Peak1 Pebp1 Pecam1 Pef1 Peli1 Pemt Pepf
Per1 Per3 Perp Pes1 Pex1 Pex10 Pex11a Pex11b Pex11g Pex5 Pex7 Pfas Pfkfb2 Pfkfb3 Pfkfb4 Pfkm Pfkp Pfn2 Pfn4 Pgam2 Pgap2 Pgap4 Pgap6 Pgbd1 Pgbd5
Pgd Pgf Pgls Pglyrp1 Pglyrp3 Pgm1 Pgm2 Pgm2l1 Pgm3 Pgp Pgpep1l Pgr Pgs1 Phactr1 Phactr2 Phactr3 Phb2 Phc3 Pheta2 Phf1 Phf14 Phf20 Phf21a Phf24 Phf3
Phf5a Phf8 Phgdh Phip Phkb Phkg1 Phlda1 Phlda3 Phldb1 Phldb2 Phlpp1 Phospho1 Phrf1 Phtf2 Phyh Phyhd1 Phyhipl Phykpl Pi4ka Pi4kb Pianp Pias2 Pibf1 Pick1 Piga
Pigb Pigc Pigk Pigl Pign Pigo Pigp Pigs Pigu Pigx Pik3ap1 Pik3c3 Pik3ip1 Pik3r1 Pik3r2 Pik3r3 Pik3r4 Pikfyve Pilrb1 Pim3 Pin4 Pinx1 Pip4k2a Pip5k1a Pip5k1b
Pipox Pir Pisd Pithd1 Pitpna Pitpnb Pitpnc1 Pitpnm1 Pitpnm2 Pitrm1 Pitx1 Pitx2 Pitx3 Piwil2 Pkd1 Pkd2 Pkd2l2 Pkdcc Pkhd1 Pkhd1l1 Pkig Pkn2 Pkn3 Pknox1 Pknox2
Pkp2 Pkp4 Pla2g12b Pla2g1b Pla2g2c Pla2g6 Pla2r1 Plaat1 Plaat3 Plag1 Plagl1 Plagl2 Plau Plbd1 Plcb3 Plcb4 Plcg1 Plch1 Plcl2 Plcxd1 Plcxd3 Pld1 Pld2 Pld5 Plec
Plek2 Plekha2 Plekha4 Plekha6 Plekha7 Plekha8 Plekhb2 Plekhd1 Plekhf2 Plekhg1 Plekhg4 Plekhg5 Plekhj1 Plekhm1 Plekhm2 Plekhm3 Plekhs1 Plin3 Plin5 Plk1 Plk2 Plk3 Plp2 Plpbp Plpp2
Plpp3 Plpp5 Plpp6 Plppr2 Plppr4 Plppr5 Pls3 Plscr1 Plscr3 Pltp Plxdc1 Plxdc2 Plxna1 Plxna4 Plxnb1 Plxnd1 Pm20d2 Pmf1 Pmm1 Pmp22 Pmpca Pms2 Pnkd Pnldc1 Pnlip
Pnliprp1 Pnliprp2 Pnma8b Pnp2 Pnpla8 Poc1a Podn Podnl1 Pogk Poglut2 Polb Pold1 Pold3 Pole4 Polg Polg2 Poli Polk Polr2h Polr2i Polr2j Polr2l Polr2m Polr3b Polr3c
Polr3d Polrmt Pom121l12 Pom121l2 Pomc Pomgnt1 Pomgnt2 Pomk Pomp Pon3 Pop1 Pop5 Pop7 Popdc2 Por Porcn Pot1a Pot1b Potefam3a Pou2af1 Pou2af3 Pou2f1 Pou3f4 Pou4f1 Pou5f1
Pou6f2 Ppa1 Ppa2 Ppan Ppara Ppargc1a Ppat Ppcdc Ppcs Ppfia1 Ppfia3 Ppfia4 Ppfibp2 Pphln1 Ppia Ppib Ppie Ppig Ppil1 Ppil3 Ppip5k2 Ppm1b Ppm1e Ppm1h Ppm1m
Ppme1 Ppox Ppp1cb Ppp1cc Ppp1r10 Ppp1r12a Ppp1r12b Ppp1r14bl Ppp1r14d Ppp1r15b Ppp1r16a Ppp1r18 Ppp1r1b Ppp1r2 Ppp1r21 Ppp1r26 Ppp1r3a Ppp1r3b Ppp1r3c Ppp1r3e Ppp1r3f Ppp1r9a Ppp1r9b Ppp2ca Ppp2cb
Ppp2r1a Ppp2r1b Ppp2r2a Ppp2r2b Ppp2r2c Ppp2r2d Ppp2r5a Ppp2r5b Ppp2r5d Ppp3ca Ppp3r1 Ppp4r1 Ppp4r3c1 Ppp4r4 Ppp5c Ppp6r3 Pprc1 Ppt2 Pptc7 Pradc1 Praf2 Pram1 Pramel6 Pramel7 Prc1
Prcd Prdm10 Prdm11 Prdm14 Prdm2 Prdm6 Prdx2 Prdx4 Prdx6 Prep Prex1 Prex2 Prickle1 Prickle2 Prickle4 Prim2 Prkaa2 Prkag1 Prkag2 Prkag3 Prkar1b Prkar2a Prkcd Prkce Prkcg
Prkch Prkci Prkcq Prkcz Prkd1 Prkd3 Prkg1 Prkn Prkrip1 Prl3b1 Prl8a2 Prlr Prmt3 Prmt6 Prmt8 Prmt9 Prob1 Proc Prok2 Prokr2 Prol1 Prom1 Prom2 Prop1 Proser2
Proser3 Prpf19 Prpf38b Prpf40b Prpf6 Prph Prph2 Prps1l3 Prpsap1 Prr14l Prr15l Prr23a4 Prr5 Prr7 Prrc1 Prrc2a Prrc2b Prrc2c Prrg2 Prrg3 Prrg4 Prrt1 Prrt2 Prrt4 Prrx2
Prss2 Prss33 Prss35 Prss3b Prss44 Prss53 Prss54 Prss8 Prune1 Prune2 Psat1 Psd2 Psd3 Psen2 Psg16 Psg25 Psg29 Psma4 Psma6 Psma7 Psma8 Psmb1 Psmb2 Psmb3 Psmb5
Psmb7 Psmb9 Psmc2 Psmc3 Psmc3ip Psmc4 Psmd11 Psmd13 Psmd2 Psmd3 Psmd5 Psmd7 Psmd9 Psme1 Psme4 Psmg1 Psors1c2 Pspc1 Psph Psrc1 Pstk Ptbp1 Ptbp2 Ptbp3 Ptcd2
Ptch1 Ptch2 Ptchd4 Ptdss2 Pter Ptf1a Ptgds Ptger4 Ptges3 Ptgr1 Ptgs1 Ptgs2 Ptk2b Ptma Ptms Ptov1 Ptp4a1 Ptp4a2 Ptpa Ptpdc1 Ptpn12 Ptpn14 Ptpn18 Ptpn2 Ptpn21
Ptpn22 Ptpn23 Ptpn3 Ptpn6 Ptprb Ptprd Ptprg Ptprh Ptprj Ptprm Ptprr Ptprs Ptprt Ptpru Ptprz1 Ptrh2 Pttg1 Pttg1ip Pum2 Pura Pvalb Pvr Pwwp2a Pxk Pxn
Pxylp1 Pycard Pygb Pygl Pygo1 Pym1 Pyroxd2 Qars1 Qdpr Qsox1 Qsox2 Qtman Qtrt2 R3hcc1 R3hdm2 R3hdm4 Rab11b Rab11fip1 Rab15 Rab17 Rab18 Rab23 Rab27a Rab29 Rab2a
Rab2b Rab33b Rab34 Rab37 Rab38 Rab3a Rab3c Rab3il1 Rab40b Rab4b Rab5a Rab5if Rab8a Rabep1 Rabep2 Rabepk Rabgap1l Rabgef1 Rabggta Rabif Rabl3 Rac3 Racgap1 Rad23a Rad52
Rad54b Rad54l Rad9a Rad9b Radil Rae1 Rai1 Rai14 Ralgapa1 Ralgapa2 Ralgapb Ralgps1 Ralgps2 Ralyl Ramac Ramacl Ranbp1 Rangrf Rap1a Rap1b Rap1gap Rap1gap2 Rap1gds1 Rap2a Rap2c
Rapgef1 Rapgef2 Raph1 Rapsn Rara Rarg Rarres1 Rars2 Rasa1 Rasal1 Rasd2 Rasef Rasgef1a Rasgef1b Rasgef1c Rasgrp1 Rasgrp2 Rasgrp3 Rasl10a Rasl2-9 Rassf1 Rassf3 Rassf6 Rassf7 Rassf9
Raver2 Rb1 Rb1cc1 Rbbp6 Rbbp7 Rbbp8 Rbbp8nl Rbck1 Rbfox1 Rbfox2 Rbfox3 Rbks Rbl1 Rbl2 Rbm14 Rbm15b Rbm17 Rbm18 Rbm19 Rbm24 Rbm25 Rbm26 Rbm33 Rbm38 Rbm39
Rbm4 Rbm43 Rbm44 Rbm47 Rbm48 Rbm4b Rbm5 Rbm6 Rbms3 Rbp1 Rbpj Rbpjl Rbpms2 Rbsn Rcan1 Rcan2 Rcan3 Rcbtb1 Rcbtb2 Rcc1l Rce1 Rchy1 Rcn1 Rcn2 Rcor1
Rdh10 Rdh13 Rdh5 Rdh7 Rdm1 Rdx Rec114 Rec8 Reck Recql4 Recql5 Reep3 Reep4 Reep5 Reep6 Reg1 Reg3d Rela Relch Rell1 Reln Rem2 Repin1 Rere Resf1
Retsat Rev1 Rev3l Rexo1 Rexo4 Rfc1 Rfc2 Rfc4 Rffl Rfk Rflna Rftn1 Rfx3 Rfx4 Rgl1 Rgl2 Rgp1 Rgs10 Rgs11 Rgs12 Rgs17 Rgs19 Rgs20 Rgs3 Rgs5
Rgs6 Rgs7 Rgs7bp Rgs8 Rgs9 Rhbdd1 Rhbdd2 Rhbdf2 Rhbdl2 Rhcg Rhebl1 Rhno1 Rhob Rhobtb1 Rhog Rhoh Rhoq Rhou Rhpn2 Ribc2 Ric1 Rida Rif1 Rigi Rilp
Rilpl2 Rimkla Rimklb Rims1 Rims2 Rims3 Rin1 Rin3 Ring1 Riok1 Riok3 Ripk1 Ripor2 Ripor3 Rita1 Rlf Rlim Rln1 Rmdn1 Rmnd1 Rmnd5a Rmnd5b Rmp64 Rnase1 Rnase13
Rnase4 Rnaseh2a Rnaseh2b Rnasek Rnasel Rnd2 Rnf10 Rnf111 Rnf114 Rnf121 Rnf123 Rnf125 Rnf135 Rnf139 Rnf14 Rnf141 Rnf144b Rnf145 Rnf146 Rnf151 Rnf157 Rnf170 Rnf182 Rnf183 Rnf2
Rnf208 Rnf212 Rnf213 Rnf216 Rnf217 Rnf220 Rnf24 Rnf26rt Rnf32 Rnf4 Rnf43 Rnf44 Rnf5 Rnf6 Rnf7 Rnf7l Rnf8 Rngtt Rnh1 Rnmt Rnpc3 Rnpep Robo1 Rom1 Ropn1l
Rora Rorb Rorc Rp1 Rp2 Rpa1 Rpap2 Rpe Rpf2 Rpgrip1 Rpgrip1l Rph3a Rph3al Rpl10 Rpl10l Rpl13 Rpl15 Rpl19 Rpl21 Rpl23a Rpl24 Rpl29 Rpl3 Rpl36-ps4 Rpl3l
Rpl6 Rpl7 Rpl7a Rpl9 Rplp0 Rplp2 Rprd2 Rps11 Rps14 Rps15 Rps15a Rps17 Rps19bp1 Rps20 Rps21 Rps23rg1 Rps24 Rps26 Rps27 Rps28 Rps3 Rps5 Rps6ka1 Rps6ka2 Rps6ka3
Rps6kb1 Rps6kb2 Rps6kc1 Rps8 Rptor Rragc Rragd Rras Rras2 Rreb1 Rrm2b Rrp1b Rrp7a Rrp8 Rs1 Rsad1 Rsbn1l Rsl24d1 Rsph1 Rspo1 Rspo3 Rsrc1 Rsrp1 Rtbdn Rtf1
Rtf2 Rtkn Rtl6 Rtl8b Rtn1 Rtn2 Rtn4 Rtn4ip1 Rtp4 Rubcn Rufy1 Rufy2 Rundc3a Runx1t1 Runx2 Rusc1 Rusc2 Rusf1 Rwdd1 Rwdd2b Rwdd3 Rxfp4 Rxra Rxrg Rxylt1
Rybp Ryr2 Ryr3 S100a11 S100a16 S100a2 S1pr1 S1pr2 S1pr3 Sack1b Sack1c Sack1d Sack1e Sacm1l Sae1 Safb Safb2 Sag Sall4 Samd1 Samd10 Samd12 Samd13 Samd3 Samd4
Samd8 Samhd1 Samtor Sap25 Sap30bp Sapcd1 Sapcd2 Sardh Sarm1 Sars1 Sars2 Sash1 Sass6 Satb1 Satb2 Sav1 Saxo1 Saxo5 Sbf1 Sbf2 Sbk1 Sbk2 Sbno2 Scaf1 Scaf8
Scai Scamp1 Scara3 Scara5 Scarb1 Scarb2 Scarf2 Scd1 Scd2 Scd3 Scfd1 Scfd2 Scg2 Schip1 Sclt1 Scmh1 Scn1b Scn3a Scn7a Scn8a Scn9a Sco1 Scp2 Scrib Scrn2
Sct Scube3 Scyl2 Scyl3 Sdad1 Sdc3 Sdccag8 Sdf4 Sdha Sdhaf3 Sdhd Sdk1 Sdr9c7 Sdsl Sec11a Sec13 Sec14l2 Sec14l4 Sec14l5 Sec16b Sec23a Sec24b Sec24c Sec31a Sec61a2
Sec61b Sec62 Sec63 Secisbp2 Secisbp2l Sel1l2 Sel1l3 Selenbp1 Selenoi Selenok Selenon Selenop Selenot Selenow Sell Sem1 Sema3a Sema3b Sema3c Sema3d Sema3e Sema3f Sema4a Sema4b Sema4d
Sema5a Sema5b Sema6a Sema6b Sema6c Sema6d Senp1 Senp3 Senp5 Senp6 Sephs1 Sephs2 Sepsecs Septin1 Septin10 Septin12 Septin2 Septin4 Septin6 Septin7 Septin8 Septin9 Serac1 Serbp1 Sergef
Serhl Serinc3 Serinc5 Serp2 Serpina3i Serpinb11 Serpinb1a Serpinb5 Serpinb6a Serpinb8 Serpinb9 Serpinb9e Serpinc1 Serpine1 Serpine2 Serpinf1 Serpinf2 Serping1 Serpini2 Sertad3 Sertm1 Sesn1 Sesn3 Set Setd2
Setd3 Setd5 Setmar Sez6 Sez6l2 Sf1 Sf3a1 Sf3a2 Sf3b3 Sf3b5 Sfi1 Sfmbt1 Sfn Sfpq Sfrp4 Sfswap Sft2d2 Sfxn5 Sgca Sgcd Sgcz Sgip1 Sgk1 Sgk2 Sgk3
Sgms1 Sgo1 Sgpl1 Sgpp2 Sgsm2 Sgtb Sh2b1 Sh2d3c Sh2d4a Sh3bgr Sh3bp2 Sh3bp4 Sh3bp5 Sh3gl1 Sh3gl3 Sh3glb2 Sh3rf1 Sh3tc1 Shank1 Shank3 Shb Shbg Shc4 Shcbp1 Shcbp1l
Shf Shh Shisa5 Shisa6 Shisa7 Shisa8 Shisa9 Shisal1 Shkbp1 Shld1 Shld2 Shmt1 Shoc1 Shoc2 Shox2 Shroom1 Shroom2 Shroom3 Shroom4 Shtn1 Siae Sidt2 Siglecl2 Sigmar1 Sik1
Sik3 Sike1 Sim2 Sin3a Sinhcaf Sipa1l3 Sirpa Sirpb1c Sirt1 Sirt2 Sirt3 Sirt4 Sirt5 Siva1 Six1 Skap1 Skap2 Ski Skic2 Skic8 Skida1 Skil Skor1 Skp1 Slc10a2
Slc10a7 Slc11a1 Slc11a2 Slc12a2 Slc12a3 Slc12a5 Slc12a6 Slc12a7 Slc12a8 Slc12a9 Slc15a1 Slc15a4 Slc15a5 Slc16a13 Slc16a5 Slc16a6 Slc16a9 Slc17a4 Slc18a2 Slc19a2 Slc19a3 Slc1a1 Slc1a3 Slc1a5 Slc1a6
Slc20a1 Slc20a2 Slc22a1 Slc22a15 Slc22a16 Slc22a19 Slc22a20 Slc22a23 Slc22a4 Slc22a5 Slc22a7 Slc22a8 Slc23a2 Slc23a4 Slc24a3 Slc25a1 Slc25a10 Slc25a12 Slc25a15 Slc25a16 Slc25a19 Slc25a23 Slc25a25 Slc25a28 Slc25a29
Slc25a3 Slc25a31 Slc25a32 Slc25a35 Slc25a36 Slc25a38 Slc25a39 Slc25a40 Slc25a45 Slc25a5 Slc25a51 Slc25a53 Slc26a1 Slc26a5 Slc26a7 Slc26a8 Slc27a1 Slc27a2 Slc27a3 Slc27a5 Slc27a6 Slc28a1 Slc29a1 Slc29a2 Slc2a1
Slc2a13 Slc2a3 Slc2a5 Slc2a6 Slc2a8 Slc2a9 Slc30a2 Slc30a3 Slc30a5 Slc30a6 Slc30a7 Slc30a9 Slc31a1 Slc31a2 Slc35a2 Slc35a3 Slc35a4 Slc35a5 Slc35b3 Slc35b4 Slc35f1 Slc35f2 Slc35f3 Slc35f5 Slc35f6
Slc35g1 Slc35h1 Slc36a4 Slc37a1 Slc37a2 Slc37a4 Slc38a1 Slc38a10 Slc38a12 Slc38a3 Slc38a7 Slc38a8 Slc39a1 Slc39a10 Slc39a11 Slc39a13 Slc39a14 Slc39a2 Slc39a3 Slc39a4 Slc39a8 Slc39a9 Slc3a2 Slc41a2 Slc43a1
Slc43a2 Slc43a3 Slc44a4 Slc44a5 Slc45a3 Slc45a4 Slc46a3 Slc47a1 Slc49a4 Slc4a11 Slc4a1ap Slc4a2 Slc4a3 Slc50a1 Slc51a Slc51b Slc52a3 Slc5a10 Slc5a12 Slc5a2 Slc5a3 Slc5a6 Slc60a2c Slc66a2 Slc66a3
Slc68a1 Slc6a11 Slc6a16 Slc6a2 Slc6a3 Slc6a6 Slc6a7 Slc6a8 Slc6a9 Slc75a1 Slc7a1 Slc7a11 Slc7a2 Slc7a3 Slc7a4 Slc7a5 Slc7a7 Slc7a9 Slc8a1 Slc8a3 Slc8b1 Slc9a2 Slc9a3 Slc9a4 Slc9a5
Slc9a7 Slc9a8 Slc9b2 Slc9d1 Slco1a7 Slco2b1 Slco3a1 Slco4a1 Slco5a1 Slco6c1 Slco6d1 Slf2 Slfn5 Slfn9 Slirp Slit2 Slit3 Slitrk4 Slk Slpi Sltm Slu7 Slx4 Slx4ip Slxl1
Smad1 Smad2 Smad3 Smad4 Smad6 Smad7 Smagp Smap2 Smarcb1 Smarcc1 Smarcd2 Smarcd3 Smbd1 Smc1b Smc3 Smchd1 Smco1 Smco2 Smco4 Smdt1 Smg1 Smg5 Smg8 Smim1 Smim12
Smim13 Smim17 Smim24 Smim26 Smim29 Smim3 Smim8 Smndc1 Smoc1 Smox Smpd3 Smpd4 Smpd5 Sms Smyd2 Smyd5 Snai1 Snai2 Snai3 Snap25 Snap47 Snapc3 Snapc4 Snca Sncb
Snip1 Snn Snrnp200 Snrnp35 Snrpa Snrpb2 Snrpd3 Snrpe Sntb1 Sntb2 Sntg1 Sntn Snx1 Snx10 Snx11 Snx12 Snx14 Snx15 Snx16 Snx17 Snx18 Snx21 Snx25 Snx29 Snx3
Snx30 Snx31 Snx4 Snx6 Snx7 Snx8 Soat1 Soat2 Socs1 Socs2 Socs3 Socs4 Socs5 Socs7 Sod2 Sod3 Son Sorbs2 Sorbs3 Sorcs3 Sord Sorl1 Sostdc1 Sowahc Sowahd
Sox11 Sox12 Sox13 Sox15 Sox17 Sox30 Sox5 Sox6 Sox7 Sox8 Sox9 Sp1 Sp3 Spaca4 Spaca6 Spaca9 Spag16 Spag5 Spag7 Spag9 Spast Spata13 Spata18 Spata2 Spata24
Spata25 Spata2l Spata31e2 Spata31e5 Spata33 Spata4 Spata6 Spata6l Spata7 Spats1 Spcs1 Spcs3 Spdye4c Speer1m Speer3 Speer4f1 Speg Spem1 Spesp1 Spg11 Spg7 Sphk1 Sphkap Spic Spidr
Spink4 Spint1 Spint2 Spint4 Spmap2 Spmip7 Spmip8 Spns1 Spo11 Spocd1 Spock3 Spon1 Spp1 Spr Spred1 Spred2 Spred3 Spry2 Spry4 Spsb1 Spsb2 Spsb3 Spsb4 Sptan1 Sptb
Sptbn1 Sptlc1 Sptlc3 Sptssa Sqor Src Srcap Srcin1 Srd5a2 Srd5a3 Srebf1 Srek1ip1 Srgap1 Srgap2 Srgap3 Srgn Srl Srm Srms Srp68 Srp72 Srpk1 Srpk2 Srpra Srr
Srrm1 Srrm2 Srrm3 Srrm4 Srrt Srsf1 Srsf11 Srsf2 Srsf3 Srsf4 Srsf5 Srsf6 Srsf9 Ss18 Ss18l2 Ssb Ssbp2 Ssbp3 Ssc4d Ssh1 Sspn Sspo Ssr2 Ssr4 Ssrp1
Sstr1 Sstr4 Ssx2ip Ssxb10 St3gal3 St3gal4 St6gal1 St6gal2 St6galnac2 St6galnac3 St6galnac4 St6galnac6 St7 St7l St8sia1 St8sia5 St8sia6 Stab1 Stab2 Stac2 Stag1 Stag2 Stambpl1 Stap2 Stard10
Stard3 Stard3nl Stard5 Stard6 Stard9 Stat3 Stat5a Stat6 Stau1 Stc2 Steap1 Steap2 Steap3 Steap4 Stim1 Stimate Stip1 Stk11 Stk16 Stk24 Stk25 Stk3 Stk31 Stk32a Stk32b
Stk33 Stk35 Stk38 Stk38l Stk39 Stk40 Stmn1 Stmn2 Stmn3 Stoml1 Ston1 Ston2 Stox2 Stpg4 Stra8 Strbp Strip1 Strip2 Strn3 Stt3a Stt3b Stub1 Stum Stx12 Stx16
Stx1a Stx1b Stx2 Stx7 Stx8 Stxbp1 Stxbp3 Stxbp4 Stxbp6 Styx Sucla2 Suclg1 Suclg2 Suco Suds3 Sufu Sugct Sugp2 Sulf1 Sulf2 Sult1a1 Sult1c2 Sult1e1 Sult2a8 Sult4a1
Sult6b1 Sumf1 Sumo2 Sumo3 Sun1 Sun2 Supt3 Supt7l Surf6 Susd1 Susd3 Susd6 Suv39h2 Suz12 Sv2b Svbp Svip Swi5 Swt1 Sybu Syce1l Sycn Sycp2l Syde2 Syf2
Syk Syn1 Syncrip Syndig1l Syne2 Syne3 Syne4 Syngr4 Synj2 Synj2bp Synpo Synpo2 Synrg Syp Sypl2 Sys1 Syt1 Syt17 Syt2 Syt3 Syt6 Syt7 Syt9 Sytl2 Sytl4
Tab3 Tac4 Tacc1 Tacc3 Tacr2 Tada1 Tada3 Taf1b Taf4 Taf4b Taf5 Taf6 Taf6l Tafa1 Tafa4 Tagln2 Tagln3 Taldo1 Tanc1 Tanc2 Tango2 Tank Taok2 Tapt1 Tarbp2
Tardbp Tarm1 Tars1 Tars3 Tas2r109 Tas2r138 Tas2r16 Tasor2 Tasp1 Tatdn1 Tatdn2 Tax1bp1 Tbata Tbc1d1 Tbc1d10b Tbc1d13 Tbc1d14 Tbc1d15 Tbc1d21 Tbc1d22a Tbc1d22b Tbc1d23 Tbc1d24 Tbc1d32 Tbc1d4
Tbc1d5 Tbc1d7 Tbc1d8 Tbc1d9 Tbc1d9b Tbcd Tbce Tbck Tbkbp1 Tbl1x Tbl1xr1 Tbl3 Tbpl1 Tbrg1 Tbrg4 Tbx1 Tbx18 Tbx2 Tbx20 Tbx3 Tbx5 Tbxa2r Tcaim Tcea1 Tcea3
Tceal9 Tcerg1 Tcf12 Tcf20 Tcf3 Tcf4 Tchp Tcirg1 Tcl1 Tcn2 Tcp1 Tcp11l1 Tctn1 Tctn3 Tdh Tdp1 Tdp2 Tdrd12 Tdrd3 Tdrd5 Tead2 Tecpr1 Tecrl Tedc1 Tedc2
Teddm2 Tef Tefm Telo2 Ten1 Tenm2 Tenm4 Tent4a Tent4b Terb1 Terf1 Tert Tesl2 Tet1 Tet3 Tex13c3 Tex14 Tex15 Tex16 Tex19.1 Tex21 Tex22 Tex29 Tex46 Tex47
Tex50 Tex9 Tfam Tfap2c Tfap2d Tfcp2l1 Tfdp2 Tfeb Tff2 Tfpi Tfpi2 Tfrc Tgfbr1 Tgfbr3l Tgif1 Tgtp1 Tgtp2 Thada Thap3 Thap4 Thbs2 Thbs3 Them7 Themis Thoc1
Thoc6 Thoc7 Thop1 Thpo Thra Thrap3 Thrb Thsd4 Thsd7a Thumpd3 Thyn1 Tia1 Tiam1 Ticam2 Tigar Tigd3 Tigd5 Timcc Timeless Timm10 Timm10b Timm22 Timm23 Timm44 Timm8a2
Timm8b Timp1 Tinag Tinagl1 Tiparp Tirap Tjap1 Tjp2 Tk1 Tk2 Tlcd1 Tlcd3b Tlcd4 Tle1 Tle2 Tle3 Tle4 Tle5 Tle6 Tlk1 Tln1 Tln2 Tlnrd1 Tlx2 Tm2d1
Tm2d2 Tm2d3 Tm4sf5 Tm6sf1 Tm7sf3 Tm9sf1 Tm9sf2 Tm9sf4 Tma16 Tmbim6 Tmc1 Tmc5 Tmc6 Tmc7 Tmc8 Tmcc3 Tmco1 Tmed10 Tmed7 Tmed9 Tmeff1 Tmeff2 Tmem101 Tmem106b Tmem108
Tmem11 Tmem116 Tmem117 Tmem120a Tmem120b Tmem121b Tmem126a Tmem126b Tmem128 Tmem130 Tmem131 Tmem131l Tmem132a Tmem132b Tmem132c Tmem132e Tmem135 Tmem141 Tmem143 Tmem144 Tmem147 Tmem150a Tmem150c Tmem151a Tmem154
Tmem156 Tmem161a Tmem161b Tmem163 Tmem164 Tmem167 Tmem171 Tmem176a Tmem176b Tmem177 Tmem178 Tmem179 Tmem179b Tmem182 Tmem184a Tmem185b Tmem191 Tmem196 Tmem201 Tmem214 Tmem217b Tmem218 Tmem219 Tmem222 Tmem223
Tmem229a Tmem231 Tmem232 Tmem242 Tmem245 Tmem25 Tmem253 Tmem259 Tmem263 Tmem266 Tmem267 Tmem268 Tmem37 Tmem39a Tmem39b Tmem41b Tmem42 Tmem43 Tmem44 Tmem51 Tmem53 Tmem62 Tmem63a Tmem63b Tmem63c
Tmem68 Tmem70 Tmem72 Tmem74b Tmem79 Tmem81 Tmem82 Tmem87a Tmem9 Tmem91 Tmem94 Tmem98 Tmem9b Tmie Tmod2 Tmod3 Tmpo Tmprss11a Tmprss11f Tmprss15 Tmprss4 Tmsb10 Tmt1a Tmtc2 Tmub2
Tmx1 Tnf Tnfaip2 Tnfaip3 Tnfaip8 Tnfaip8l2 Tnfaip8l3 Tnfrsf11b Tnfrsf1a Tnfrsf22 Tnfrsf26 Tnfrsf4 Tnfsf13 Tnik Tnip1 Tnip2 Tnk1 Tnk2 Tnks Tnnc1 Tnni1 Tnni3 Tnnt1 Tnpo1 Tnpo2
Tnrc18 Tnrc6b Tnrc6c Tns1 Tns3 Tns4 Tnxb Toe1 Tomm20 Tomm20l Tomm22 Tomm40 Tomm40l Tomm5 Tomm7 Tomt Top1 Top2a Top6bl Topbp1 Topors Tor1aip1 Tor2a Tor3a Tox2
Tox4 Tpbg Tpcn2 Tpd52 Tpd52l2 Tph2 Tpi1 Tpm1 Tpm3 Tpm3-rs7 Tpm4 Tpp2 Tppp3 Tpr Tprg1 Tprkb Tprn Tpsg1 Tpst1 Tpst2 Tpx2 Tra2a Trabd Trac Tradd
Traf1 Traf2 Traf3ip2 Traf3ip3 Traip Traj11 Traj27 Traj52 Traj59 Traj6 Trak1 Tram1 Tram2 Trap1 Trappc12 Trappc2b Trav18 Trbv19 Trdmt1 Trdn Trdv2-2 Trdv4 Treh Treml1 Trf
Trgv1 Trhde Trhr Trib1 Trib2 Tril Trim13 Trim15 Trim16 Trim17 Trim2 Trim24 Trim28 Trim34a Trim36 Trim44 Trim45 Trim46 Trim47 Trim50 Trim63 Trim66 Trim67 Trim68 Trim7
Trim72 Triml1 Triobp Trip12 Trip4 Triqk Trmt1 Trmt10a Trmt10c Trmt13 Trmt2a Trmt2b Trmt44 Trmt6 Trmu Trnau1ap Trnp1 Trp53bp1 Trp53i13 Trp53inp2 Trp53rka Trp53rkb Trp73 Trpa1 Trpc2
Trpc6 Trpm1 Trpm2 Trpm3 Trpm5 Trpm6 Trpm7 Trpm8 Trps1 Trpv2 Trpv4 Trrap Trub1 Try10 Try4 Try5 Tsc22d1 Tsc22d2 Tsc22d3 Tsc22d4 Tsen15 Tsen2 Tsen34 Tsen54 Tshz1
Tsku Tsn Tsnax Tsnaxip1 Tspan1 Tspan14 Tspan17 Tspan4 Tspan8 Tspan9 Tspoap1 Tspyl5 Tsr1 Tsr3 Tssc4 Tssk6 Tst Tstd2 Ttc13 Ttc14 Ttc21b Ttc22 Ttc23 Ttc23l Ttc24
Ttc27 Ttc28 Ttc29 Ttc32 Ttc36 Ttc39a Ttc39b Ttc39c Ttc39d Ttc6 Ttc7 Ttc8 Ttf1 Ttf2 Ttk Ttl Ttll1 Ttll10 Ttll13 Ttll5 Ttll6 Ttll7 Ttll8 Ttll9 Ttn
Ttr Ttyh1 Ttyh2 Tuba1a Tuba1c Tuba4a Tubal3 Tubb1 Tubb4b Tube1 Tubgcp3 Tubgcp4 Tuft1 Tulp1 Tulp3 Tunar Tut7 Tvp23a Twf1 Twf2 Twist1 Txk Txn1 Txn2 Txndc16
Txnip Txnl4b Txnrd2 Tyms Tyro3 Tyrp1 Tyw2 Tyw5 U2af1 U2surp Uap1 Uba1 Uba2 Uba5 Uba52 Uba7 Ubac1 Ubald1 Ubald2 Ubap2 Ubash3b Ubb Ubc Ube2d1 Ube2d2a
Ube2d3 Ube2e1 Ube2f Ube2fb Ube2g2 Ube2i Ube2j2 Ube2k Ube2q1 Ube2q2 Ube2v1 Ube2w Ube3a Ube3d Ube4a Ube4b Ubiad1 Ubl3 Ubl4a Ubl5 Ublcp1 Ubn2 Ubp1 Ubqln4 Ubr1
Ubr2 Ubr5 Ubxn10 Ubxn11 Ubxn2b Ubxn6 Ubxn8 Uck1 Uck2 Ucp2 Ufd1 Ufl1 Uggt1 Ugp2 Ugt1a5 Ugt1a6a Ugt2a3 Ugt2b36 Ugt2b38 Ulk4 Umod Unc13a Unc13c Unc50 Unc5b
Unc5c Unc5d Unc79 Unc80 Ung Unk Uox Upb1 Upf2 Upf3a Upk2 Upk3bl Upp1 Upp2 Uqcc3 Uqcc4 Uqcc6 Uqcr10 Uqcrc1 Uqcrc2 Uqcrfs1 Uqcrh Uqcrq Urb1 Urgcp
Uros Usb1 Use1 Usf3 Usp10 Usp12 Usp14 Usp15 Usp16 Usp17lb Usp18 Usp19 Usp2 Usp20 Usp21 Usp22 Usp25 Usp28 Usp29 Usp3 Usp33 Usp34 Usp36 Usp37 Usp38
Usp39 Usp4 Usp42 Usp43 Usp44 Usp46 Usp47 Usp48 Usp49 Usp5 Usp54 Usp6nl Uspl1 Ust Utp14a Utp18 Utp23 Utp25 Utp3 Utp4 Uxs1 Vac14 Vamp2 Vangl1 Vangl2
Vars1 Vars2 Vasp Vat1l Vav2 Vax2 Vcl Vcpip1 Vcpkmt Vdac1 Vdac2 Vegfa Vegfb Vegfc Veph1 Vgf Vgll4 Vil1 Vim Vipas39 Vma12 Vmac Vmn1r183 Vmn1r19 Vmn1r196
Vmn1r212 Vmn1r4 Vmn1r42 Vmn2r30 Vmn2r51 Vmp1 Vnn1 Vpreb1b Vpreb3 Vps11 Vps13b Vps13c Vps13d Vps16 Vps28 Vps29 Vps33a Vps35 Vps35l Vps36 Vps37d Vps45 Vps4a Vps50 Vps53
Vps72 Vps9d1 Vsig10 Vsir Vsnl1 Vstm5 Vtcn1 Vti1a Vwa2 Vwa3a Vwa3b Vwa5a Vwa8 Vwc2 Wac Wars1 Wasf2 Washc2 Washc4 Wbp11 Wbp1l Wdcp Wdfy1 Wdfy2 Wdfy3
Wdhd1 Wdpcp Wdr1 Wdr24 Wdr33 Wdr38 Wdr41 Wdr48 Wdr53 Wdr6 Wdr62 Wdr7 Wdr70 Wdr75 Wdr77 Wdr83 Wdr86 Wdr89 Wdr90 Wdr93 Wdtc1 Wee1 Wfdc15b Wfdc2 Wfikkn1
Wfikkn2 Whamm Whrn Wipf1 Wipi1 Wipi2 Wls Wnk1 Wnk2 Wnt10b Wnt16 Wnt5b Wnt6 Wnt8a Wnt8b Wrap53 Wrap73 Wsb1 Wsb2 Wscd1 Wtap Wwc1 Wwc2 Wwox Wwp2
Wwtr1 Xaf1 Xbp1 Xiap Xkr4 Xkr6 Xlr5b Xpa Xpnpep1 Xpo6 Xpo7 Xpot Xrcc4 Xrcc6 Xrn2 Xtbd1 Xxylt1 Xylb Xylt1 Yap1 Yars1 Ybx1 Ybx2 Ybx3 Yeats4
Yif1a Yif1b Yipf1 Yipf2 Yipf4 Yjefn3 Yju2 Ylpm1 Ypel3 Ypel5 Yrdc Ywhab Ywhae Ywhag Ywhah Ywhaq Ywhaz Zan Zap70 Zbbx Zbed3 Zbtb11 Zbtb12 Zbtb16 Zbtb32
Zbtb37 Zbtb40 Zbtb43 Zbtb44 Zbtb48 Zbtb49 Zbtb7a Zbtb7b Zbtb8b Zc2hc1a Zc3h11d Zc3h12a Zc3h14 Zc3hav1 Zc3hav1l Zc3hc1 Zcchc14 Zcchc17 Zcchc4 Zcchc7 Zcchc8 Zdbf2 Zdhhc12 Zdhhc13 Zdhhc16
Zdhhc17 Zdhhc18 Zdhhc19 Zdhhc21 Zdhhc23 Zdhhc25 Zdhhc4 Zdhhc6 Zdhhc7 Zdhhc8 Zeb1 Zeb2 Zer1 Zfand2b Zfand3 Zfand5 Zfas1 Zfhx2 Zfhx3 Zfhx4 Zfp1006 Zfp1007 Zfp12 Zfp142 Zfp148
Zfp157 Zfp160 Zfp169 Zfp174 Zfp182 Zfp184 Zfp207 Zfp212 Zfp213 Zfp219 Zfp229 Zfp235 Zfp236 Zfp263 Zfp266 Zfp267 Zfp27 Zfp276 Zfp28 Zfp280b Zfp281 Zfp292 Zfp296 Zfp3 Zfp317
Zfp322a Zfp324 Zfp326 Zfp335 Zfp346 Zfp352 Zfp354a Zfp36 Zfp367 Zfp36l1 Zfp36l2 Zfp382 Zfp385b Zfp385c Zfp395 Zfp408 Zfp423 Zfp426 Zfp428 Zfp438 Zfp444 Zfp449 Zfp454 Zfp462 Zfp473
Zfp507 Zfp511 Zfp513 Zfp521 Zfp523 Zfp526 Zfp532 Zfp536 Zfp541 Zfp551 Zfp558 Zfp560 Zfp563 Zfp568 Zfp57 Zfp579 Zfp592 Zfp593 Zfp60 Zfp606 Zfp609 Zfp617 Zfp619 Zfp623 Zfp628
Zfp64 Zfp644 Zfp65 Zfp652 Zfp655 Zfp661 Zfp664 Zfp667 Zfp668 Zfp691 Zfp697 Zfp7 Zfp703 Zfp704 Zfp706 Zfp707 Zfp709 Zfp710 Zfp712 Zfp729a Zfp74 Zfp747l1 Zfp763 Zfp764 Zfp764l1
Zfp768 Zfp771 Zfp777 Zfp780b Zfp786 Zfp787 Zfp791 Zfp799 Zfp804a Zfp809 Zfp810 Zfp82 Zfp820 Zfp825 Zfp827 Zfp830 Zfp846 Zfp850 Zfp865 Zfp872 Zfp874b Zfp93 Zfp936 Zfp94 Zfp944
Zfp945 Zfp947 Zfp948 Zfp951 Zfp952 Zfp957 Zfp961 Zfp976 Zfp995 Zfp998 Zfpm1 Zfr2 Zfx Zfyve16 Zfyve27 Zg16 Zic3 Zkscan17 Zkscan2 Zkscan3 Zkscan5 Zkscan6 Zmat5 Zmiz1 Zmpste24
Zmym3 Zmym6 Zmynd12 Zmynd15 Zmynd8 Znfx1 Zng1 Znhit3 Znrd2 Znrf1 Znrf2 Zpbp Zpbp2 Zranb2 Zrsr2 Zscan10 Zscan12 Zscan21 Zscan29 Zscan4c Zswim3 Zswim4 Zswim5 Zswim9 Zwint
Zyg11a Zzef1
